Organism: Homo sapiens
Source: Enrichr library Disease Signatures from GEO down 2014
Set type: genes differentially expressed in disease samples or models against controls
Resource: http://www.ncbi.nlm.nih.gov/geo/

Genes (300):
A4GNT, ABCA13, AJUBA, AKR1D1, ALB, ALDH8A1, AMPH, ANOS1, AP1S3, APOBEC4, ARF1P1, ARHGAP32, ARL6, ARPP21, ARSJ, ASB5, ATG10, BCAP29, BLID, BPNT1, BRCA2, BUB1, C17orf100, C18orf54, C8orf34,
CALCRL, CASC2, CBLN2, CCDC112, CCDC121, CCDC158, CCDC38, CCNA1, CCNA2, CCNE2, CCT6B, CDC6, CENPBD1P, CFHR3, CFHR5, CIBAR1, CINP, CLXN, CNOT9, CNTN3, CNTN5, COPG2, CORIN, COX8C, CRISP1,
CWH43, CYP2U1, CYP4V2, DACH1, DCAF4L1, DHFR, DLG1-AS1, DMRTC2, DNAH14, DNASE2, DPPA3, DST, DYNC2H1, DYNC2LI1, ECSCR, EDNRA, EEF1AKMT3, EFCAB3, EIF3F, EIF3L, ELAVL2, ELOVL4, EML5, EMP1, ENO1-AS1,
ENPP1, ENTPD3, EPYC, ERAP1, ERCC8, ERI2, ESYT3, EXOSC3, F11, FANCB, FASTKD4, FGF13, FHL5, FLG2, FLJ12825, FLJ41455, FMN1, FMOD, FOXR2, FZD7, GABRG3, GBA3, GC, GHR, GJA1,
GPC5, GPR82, GPSM2, GRIA2, GRIA4, GUCY1A2, GULP1, HEPH, HGF, HHAT, HMCN1, HNRNPD, HOXA13, ICMT, IFT88, IKZF4, IL17A, IL33, INTS4, IPO5, ITGB8, ITPK1-AS1, KCNA1, KCNT2, KCTD4,
KIF15, KLHL13, KLHL23, KLHL34, L1TD1, LARP1B, LIFR, LINC00102, LINC00466, LINC00470, LINC00485, LINC00616, LINC00690, LINC02877, LOC100129406, LOC100133131, LOC100271832, LOC100287221, LOC100505658, LOC100505797, LOC100506530, LOC100507557, LOC145783, LOC152225, LOC283038,
LOC283075, LOC284242, LOC285740, LOC643085, LOC643355, LOC643659, LOXL1-AS1, LPAR6, LPP-AS2, LRRTM4, LSM11, LZTFL1, MAGEE2, MAN1A2, MAP3K13, MBL2, MCF2, MCM10, MCM3AP-AS1, MCPH1, MFAP5, MGC16142, MGC39545, MKX, MORC1,
MRGPRX3, MRPS34, MTTP, MYO1H, MYO6, NAV3, NDP, NDST4, NEFH, NEGR1, NFE2L1, NTN4, NUDT16L2P, OGN, OIP5, OR51B6, OR7D2, OTUD4, PAK1IP1, PARD6B, PARS2, PCCA, PDE8B, PDIK1L, PER3P1,
PEX11A, PHOX2B, PIH2, PIK3R3, PLK4, PPDPFL, PPEF1, PPL, PRG4, PRO1596, PRUNE2, PSTK, PUM3, PUS10, PXDNL, RABL3, RAPGEF4-AS1, REXO6P, RGS13, RMST, RNF180, RPE65, RPF1, RPL39, RPS6KA6,
SALL1, SCN1A, SERGEF, SGCB, SLC17A8, SLC25A31, SLC25A53, SLC35F5, SLC41A2, SLC60A2, SLC6A20, SLC9D1, SLCO1B3, SNAP25, SNTB1, SOCS6, SOS2, SOX9, SPAG17, SPIRE1, SRSF12, SSPN, ST8SIA1, STOX1, SULT1E1,
SUSD5, SUV39H2, SYCP3, SYT1, SYT14, TADA2A, TCAM1P, TCEAL7, TENT5D, THAP10, TINAG, TM4SF1, TM4SF20, TMEFF1, TMEM17, TMEM35A, TMEM38B, TMEM62, TMLHE-AS1, TNFSF15, TPRG1, TPTE, TRIM6, TRIM69, TRIM9,
TRPC1, TSLP, TTLL12, TTLL7, TYRP1, UGGT2, UGT2A3, UNC93A, USH2A, USP42, WBP2NL, WDFY3-AS2, WWC2, ZBED3-AS1, ZBED8L, ZC3H12C, ZDHHC13, ZDHHC21, ZKSCAN3, ZNF19, ZNF197, ZNF568, ZNF77, ZNF80, ZNRF2P1

Gene set: Huntington's Disease GSE8762
Study: GSE8762
